Set: echinococcosis
Species: Homo sapiens
Database: Harmonizome dataset DISEASES Text-mining Gene-Disease Association Evidence Scores
Description: A parasitic helminthiasis infectious disease that involves parasitic infection of humans and domestic animals caused by the larval stages of tapeworms of the genus Echinococcus in the liver, lungs, spleen, brain, heart and kidneys. (Human Disease Ontology, DOID_1496)
Set type: disease
Association: gene-disease associations from automated text-mining of biomedical literature
Measurement: association by text-mining

Genes (137):
RRAGB UBR5 TSPAN3 STYX EEF1B2 ITFG1 THBS3 CD79A RPL37 COX6CP4 SKIC8 MDH1 CYS1 OTUD4P1 CD4 ALPG ALPP ALPL MED28 PRKCSH LAMC2 EEF1A1P6 TXN SMAD9 DGAT2L6
IFNG EML1 HLA-DRB1 NODAL PTDSS1 CHD1 IFNE IL17RB RAD9A GSTA3 GSTA2 GSTA4 TSPO GSTA1 CTSL GPI SRCIN1 PSMA2 MAEA TUBGCP4 EEF1A1 ADGRL4 PLEKHG5 ALDOC WDHD1
EMP2 NBPF8 SOCS5 MRC1 GDA GOT2 MDH2 IL10 MANBA PLCH2 PRRC2A ALDOB SHF WDFY2 AVPR2 CD86 CCL22 SMAD7 ALDOA CCL26 SCAI IL5 TNFSF8 C5 ACOT13
THEM4 BOC GOT1 MPIG6B IFNA1 SULT1E1 CCL24 FOXP3 GGT1 CALR IL31 LIG1 WDR11 ALB AGA CCL17 TGFB1 NOL3 IL2 AKAP13 SPP1 POMGNT1 DEFB1 NOVA2 PTH1R
CSF2RA LARGE1 MAP2K3 NELFCD LOX PRDX6 SHMT1 TNFRSF11A RNASE1 WARS1 PRDX5 PCNA TPT1 CCNB1 PRSS21 SP7 TCHH CCL7 SLC35B2 HLA-DPB1 CCL18 HLA-DQB1 RDX HLA-DMA AURKA
MSN HLA-DRB4 LGALS7 HLA-DQB3 PLK1 SMUG1 CCL11 MICA CCL20 KLRK1 CCL4 EZR
